# ceratobranchial bone

Organism: Danio rerio
Source: Alliance of Genome Resources curated wild-type expression
Aspect: zebrafish anatomy

Endochondral bone that is bilaterally paired and forms part of the ventral branchial arches. They articulate medially with the hypobranchials and laterally and dorsally with the epibranchials.

Genes expressed here (13):
- fgfrl1b (fibroblast growth factor receptor like 1b): (Hatching:Long-pec, RNA in situ) PMID:17011755
- mgp (matrix Gla protein): (Larval:Days 7-13, RNA in situ) PMID:16458082
- pth1r (parathyroid hormone 1 receptor): (Adult, RNA in situ) PMID:28148780
- flot1b (flotillin 1b): (Larval:Day 5, RNA in situ) PMID:15690489
- frzb (frizzled related protein): (Hatching:Long-pec, RNA in situ) PMID:23806211
- acana (aggrecan a): (Larval:Day 5, RNA in situ) PMID:15003632
- dlx4b (distal-less homeobox 4b): (Larval:Protruding-mouth, RNA in situ) PMID:16534783; (Larval:Day 4, RNA in situ) PMID:16534783
- runx2b (RUNX family transcription factor 2b): (Hatching:Long-pec, RNA in situ) PMID:17011755; (Larval:Protruding-mouth, RNA in situ) PMID:17013873
- mt2 (metallothionein 2): (Larval:Days 7-13, RNA in situ) PMID:15276328
- gcm2 (GCM transcription factor 2): (Hatching:Long-pec, RNA in situ) PMID:17011755
- dlx5a (distal-less homeobox 5a): (Larval:Protruding-mouth, RNA in situ) PMID:16534783; (Larval:Day 4, RNA in situ) PMID:16534783
- etv5b (ETS variant transcription factor 5b): (Hatching:Long-pec, RNA in situ) PMID:17011755
- sox9a (SRY-box transcription factor 9a): (Hatching:Pec-fin, RNA in situ) PMID:17011755

Further genes annotated to more specific terms (43):
dlx3b, enam, col10a1a, col10a1b, spp1, bmp4, sp7, itgav, bglap, itgb3b, prdm1a, pitx2, dlx4a, cyp26b1, rspo2, fgf4, ca6, dpt, col1a1a, bmp2a, pthlha, acp5a, col27a1a, bmp2b, ercc2,
smoc2, scpp1, scpp5, fgf3, eve1, gja1b, atp2b1a, dlx2a, dkk1b, sparc, rspo3, lhx8a, lhx6a, vps4b, ssuh2rs1, acvr1l, col1a2, dlx2b

Identifier: ZFA:0000488
Synonyms: ceratobranchial bones
Parent terms: is a endochondral bone; part of pharyngeal arch 3-7 skeleton
Child terms with annotated genes: ceratobranchial 5 bone (47)
